ureteral smooth muscle layer inner longitudinal muscle
Mus musculus, Alliance of Genome Resources curated wild-type expression

Identifier: EMAPA:29633
Parent terms: part of ureteral smooth muscle layer
Aspect: anatomical structure

Genes expressed here (1):
- Acta2 (actin alpha 2, smooth muscle, aorta): (TS28, immunohistochemistry) PMID:25968320
